Organism: Candida dubliniensis CD36
Source: Gene Ontology annotations
Aspect: molecular function
Evidence codes: IEA electronic annotation

Genes annotated directly (1):
- CD36_31360 (ubiquitin-specific protease): enables, IEA

GO term: K63-linked deubiquitinase activity
Hydrolysis of a ubiquitin unit from a ubiquitinated protein linked via the Lys63 residue of ubiquitin.
Identifier: GO:0061578
Synonyms: K63-specific deubiquitinase activity; Lys63-specific deubiquitinase activity
Parent terms: is a deubiquitinase activity
